Organism: Bos taurus
Source: Gene Ontology annotations
Aspect: molecular function
Evidence codes: ISS sequence or structural similarity

Genes annotated directly (1):
- AMBP (alpha-1-microglobulin/bikunin precursor): enables, ISS

GO term: IgA binding
Binding to an immunoglobulin of an IgA isotype.
Identifier: GO:0019862
Parent terms: is a immunoglobulin binding
